Organism: Canis lupus familiaris
Source: Gene Ontology annotations
Aspect: biological process
Evidence codes: IEA electronic annotation

Genes annotated directly (3):
- DBH (dopamine beta-hydroxylase): involved in, IEA
- MOXD1 (monooxygenase DBH like 1): involved in, IEA
- MOXD2 (monooxygenase DBH like 2): involved in, IEA

GO term: octopamine biosynthetic process
The chemical reactions and pathways resulting in the formation of octopamine, 1-(p-hydroxyphenyl)-2-aminoethanol. The D enantiomer is about one-tenth as active as norepinephrine and is found in the salivary glands of Octopus and Eledone species.
Identifier: GO:0006589
Synonyms: octopamine anabolism; octopamine biosynthesis; octopamine formation; octopamine synthesis
Parent terms: is a biogenic amine biosynthetic process; is a alcohol biosynthetic process; is a phenol-containing compound biosynthetic process; is a octopamine metabolic process
